# Isoquercitrin

Organism: Homo sapiens
Source: DSigDB
Evidence: ChEMBL activity

Targets (6):
- EHMT2 (euchromatic histone lysine methyltransferase 2): Potency 8912.5 nM
- GAA (alpha glucosidase): Potency 3548.1 nM
- POLB (DNA polymerase beta): Potency 1778.3 nM
- ALPL (alkaline phosphatase, biomineralization associated): IC50 14000.0 nM
- ALPI (alkaline phosphatase, intestinal): IC50 5250.0 nM; IC50 8960.0 nM
- KDM4E (lysine demethylase 4E): Potency 12589.3 nM
